Organism: Homo sapiens
Source: CellMarker 2.0
Tissue: Lymphoid tissue
Condition: Melanoma

Marker genes (1):
- COL1A1 (collagen type I alpha 1 chain): experiment (PMID 34083791)

Cell type: Fibroblast, Lymphoid tissue, Melanoma
Cell Ontology: CL:0000057
Papers: Spatial transcriptomics at subspot resolution with BayesSpace. Nature biotechnology 2021 (PMID 34083791)
